pemphigus
Homo sapiens, DISEASES (Jensen lab), experiments channel; confidence from 1 to 5

An autoimmune disease of skin and connective tissue that is characterized by blistering of the outer layer of the skin and mucous membranes (mouth, nose, throat, eyes, and genitals), causing lesions and blisters that are easily ruptured.

Identifier: DOID:9182
Parent terms: is a autoimmune disease of skin and connective tissue; is a bullous skin disease
Child terms with annotated genes: pemphigus vulgaris (7)

Genes annotated directly: confidence 1, TIGA (7):
- RAN (RAN, member RAS oncogene family)
- HLA-F (major histocompatibility complex, class I, F)
- ZFP57 (ZFP57 zinc finger protein)
- STX2 (syntaxin 2)
- ADGRD1 (adhesion G protein-coupled receptor D1)
- HLA-G (major histocompatibility complex, class I, G)
- MOG (myelin oligodendrocyte glycoprotein)

Further genes annotated to more specific terms (7):
- HLA-DOB (major histocompatibility complex, class II, DO beta)
- HLA-DQA1 (major histocompatibility complex, class II, DQ alpha 1)
- HLA-DQA2 (major histocompatibility complex, class II, DQ alpha 2)
- HLA-DQB2 (major histocompatibility complex, class II, DQ beta 2)
- HLA-DRB1 (major histocompatibility complex, class II, DR beta 1)
- HLA-DRB5 (major histocompatibility complex, class II, DR beta 5)
- UBASH3B (ubiquitin associated and SH3 domain containing B)
